# mucopolysaccharidosis type VII

Organism: Homo sapiens
Source: Rat Genome Database disease ontology annotations
Evidence codes: EXP inferred from experiment; IAGP association of genotype and phenotype; ISS sequence or structural similarity

A mucopolysaccharidosis characterized by a deficiency of the lysosomal enzyme beta-glucuronidase resulting in the inability to degrade glucuronic acid-containing glycosaminoglycans.

Genes annotated directly (1):
- GUSB (glucuronidase beta): EXP from CTD; IAGP from ClinVar; IAGP from OMIM; 15 more

Identifier: DOID:12803
Synonyms: beta-glucuronidase deficiency; deficiency of beta-glucuronidase; GUSB Deficiency; GUSB-RELATED DISORDER; MPS7; MPS VII
Parent terms: is a mucopolysaccharidosis
